Organism: Homo sapiens
Source: Harmonizome dataset DISEASES Experimental Gene-Disease Association Evidence Scores 2025
Set type: disease
Association: gene-disease associations by integrating evidence from experimental studies
Measurement: genetic association by data aggregation from genome-wide association and other genetic association studies

Genes (173):
HLA-DRB5, HLA-DQB2, HLA-DQA2, HLA-DQA1, HLA-DRB1, HLA-B, BTNL2, TSBP1, HLA-DRA, MAPKAPK2, IL10, IL19, IL20, DYRK3, PSORS1C1, CCHCR1, PSORS1C2, C6orf15, POU5F1, TCF19, MUC22, LY6G5C, MPIG6B, CSNK2B, LY6G6C,
LY6G6D, LY6G6F, ABHD16A, GPANK1, LY6G5B, BAG6, APOM, C6orf47, CLIC1, DDAH2, PRRC2A, AIF1, LST1, NCR3, LTB, LTA, TNF, MSH5, SAPCD1, NFKBIL1, ATP6V1G2, DDX39B, VWA7, IL12A, VARS1,
CCR1, XCR1, CCR3, PTK2B, TRIM35, STMN4, FCGR3B, HSPA6, FCGR2A, FCGR3A, RNF5, EGFL8, NOTCH4, GPSM3, PRRT1, AGER, PBX2, ATF6B, PPT2, FKBPL, TNXB, AGPAT1, LSM2, IL23R, IL12RB2,
C1orf141, HLA-DOB, TAP2, TAP1, PSMB9, PSMB8, TRIM26, TRIM15, TRIM40, TRIM10, TRIM31, HSPA1A, HSPA1L, HSPA1B, CAST, ERAP1, ERAP2, SCHIP1, PPP1R11, RNF39, ACOXL, BCL2L11, LPA, PLG, PSMG1,
BRWD1, STAT4, MYO1B, LILRB3, LILRA6, LILRB2, RPS9, LILRB5, TSEN34, EIF2S3B, KLRC2, KLRD1, KLRC1, KLRC3, KLRC4, KLRK1, MCCD1, MTERF1, AKAP9, SLC44A4, NEU1, TFCP2L1, CLASP1, MAMSTR, RPL18,
IZUMO1, SACK1E, FUT1, SPACA4, NTN5, CA11, BCAT2, SPHK2, DBP, RASIP1, FGF21, FUT2, MBOAT7, TMC4, CNOT3, PRPF31, LENG1, PDLIM4, NDUFA3, SLC22A4, P4HA2, TFPT, PNP, PIP4P1, PARP2,
CCNB1IP1, RNASE10, OSGEP, KLHL33, APEX1, TEP1, LILRA5, IL6, STEAP1B, TOMM7, RBM28, PRRT4, IMPDH1, LEP, WDR36, TSLP, HLA-C, CNTN5, OTOGL, PPP1R12A, DUSP22, LAIR1, LILRA4

Set: Vasculitis
A vascular disease that is characterized by inflammation of the blood vessels. (Human Disease Ontology, DOID_865)
